Organism: Gallus gallus
Source: Gene Ontology annotations
Aspect: cellular component
Evidence codes: IBA biological aspect of ancestor; IEA electronic annotation

Genes annotated directly (1):
- SYCP1 (synaptonemal complex protein 1): is active in, IBA | located in, IEA

GO term: transverse filament
A structural unit of the synaptonemal complex that spans the regions between the lateral elements and connects them.
Identifier: GO:0000802
Parent terms: is a cellular anatomical structure; part of synaptonemal complex
